Gene list: PE(22:6(4Z,7Z,10Z,13Z,16Z,19Z)/18:3(9Z,12Z,15Z))
Species: Homo sapiens
Database: Harmonizome dataset HMDB Metabolites of Enzymes
Link: http://www.hmdb.ca/metabolites/HMDB09689
Set type: metabolite
Association: protein-metabolite associations by manual literature curation
Measurement: association by literature curation

Genes (42):
ABHD4, ATP10A, ATP10B, ATP10D, ATP11A, ATP11B, ATP11C, ATP8A1, ATP8A2, ATP8B1, ATP8B2, ATP8B3, ATP8B4, ATP9A, CEPT1, NAPEPLD, PEBP1, PEBP4, PEMT, PISD, PLA2G10, PLA2G12B, PLA2G1B, PLA2G2D, PLA2G2E,
PLA2G2F, PLA2G3, PLA2G4A, PLA2G4B, PLA2G5, PLA2G6, PLD1, PLD2, PLD3, PLD4, PLSCR1, PLSCR2, PLSCR3, PLSCR4, PLSCR5, PLTP, SELENOI
